Organism: Mus musculus
Source: TFLink, small-scale evidence

Targets (2):
- Otx2 (orthodenticle homeobox 2): inferred by curator [TRRUST]; PMID 29087512, 22566684
- Epha4 (Eph receptor A4): inferred by curator [TRRUST]; PMID 22243746, 29087512

Transcription factor: Pou3f4 (POU domain, class 3, transcription factor 4)
